microRNA family: miR-101-3p.1 (seed ACAGUAC)
Species: Homo sapiens
Database: TargetScanHuman 8.0
Description: Members: hsa-miR-101-3p.1 UACAGUACUGUGAUAACUGAA
Method: default predictions from seed matches in 3' UTRs; a lower score predicts stronger repression

Cumulative weighted context++ score -0.4 or lower (120):
ABHD17B, ABHD17C, AC068987.1, AEBP2, AP3S1, APP, ASPN, ATXN1, BEAN1, BEGAIN, BICRA, BMAL2, C10orf88, C1orf52, CABCOCO1, CACNB2, CAV3, CDH5, CDH8, CDK5R1, CDK8, CDYL, CERS2, COL10A1, COTL1,
CPEB3, CXXC4, DDIT4, DIPK2A, DUSP1, EED, EMP1, EMP2, EYA1, EZH2, FAM222B, FLRT3, FOS, FZD4, FZD6, GCLC, GDE1, GJA1, GLCCI1, GPR85, H2AZ2, HSPE1-MOB4, HTRA3, JDP2, KBTBD8,
KCNB2, KCNH7, KLF2, LCOR, MBNL1, MFSD6, MIGA1, MNX1, MOB4, MORN4, MRGBP, MTMR2, MYCN, MYRIP, NACA, NDFIP1, NEUROD1, NLK, NPNT, NUDT11, PBX3, PHLDA1, PIEZO1, PITPNB, PPFIA1,
PPTC7, PRELID3B, PROK2, RAB15, RAB1A, RANBP9, RAP1B, RBM25, RCN2, RIN2, RRM1, SCN8A, SEL1L, SGK1, SINHCAF, SLITRK2, SMARCA5, SOCS2, SOCS5, STAU2, STC1, STMN1, SUB1, SULT4A1, TCIM,
TECTA, TENT5A, TET2, TGFA, TGFBR1, THAP1, TMEM167A, TMEM65, TMEM68, TNPO1, UBE2D1, UBE2D3, UBE2F, VHL, ZBED4, ZMAT3, ZNF207, ZNF385B, ZNF532, ZNF654

Score from -0.4 to -0.2 (270):
ACVR2B, ADAMTS10, ADAMTS17, ADAMTS3, ADAMTSL3, ADRB1, AGFG1, AJAP1, AKT3, ANKRD11, ANKRD17, ANKRD44, ANKRD50, ANXA2, ARAP2, ARHGAP18, ARHGEF3, ARID4B, ASAP1, ATG4D, ATOSA, ATP1B1, ATXN1L, BCL2L11, BCL9,
BEND4, BICC1, BTBD3, C19orf73, C3orf80, CARNMT1, CBFA2T2, CCDC144A, CCDC68, CCNJ, CDH11, CEBPA, CERS6, CHRM3, CHST11, CLCN3, CLDN11, CNTN5, CPEB2, CRISPLD1, CTCF, CTTNBP2, CXADR, DAG1, DCAF7,
DCBLD2, DDX3X, DDX3Y, DERL2, DESI2, DIP2B, DLGAP3, DNAJC2, DNMT3A, DOT1L, DR1, DSTYK, EBF2, EDEM3, EFNA5, ELF5, ELL, ELN, ELOC, ENPP2, ERO1A, ESCO1, ETV5, EXOC5, FA2H,
FAM222A, FBXO30, FBXW11, FBXW7, FGFR3, FKBP7, FLRT2, FOXO1, FST, G3BP2, GAB1, GFRA1, GLRA2, GMPS, GNB1, GRAMD4, GSE1, HAS2, HEG1, HGF, HIVEP3, HNRNPF, ID4, IFFO2, IGIP,
IKZF2, IKZF4, IL13, INO80D, IPO5, ITPRIPL2, JAK2, JUNB, KCNA1, KCNA5, KCTD12, KIF2A, KLF6, KLF7, LHX9, LMNB1, LONRF2, LRATD2, LRCH1, LRCH2, LRRC4, LRRFIP2, LRRN1, MAML3, MAPK1,
MAPK6, MARCHF1, MCL1, MEF2D, MEIS2, MITF, MON2, MRTFB, MTCL1, MTSS2, MTX3, MXD1, NACC2, NEK7, NFIB, NOVA1, NR4A3, NR6A1, OTUD3, PACRG, PAFAH1B1, PANK3, PAPOLG, PCDH20, PCDH8,
PHACTR2, PHF20L1, PIK3C2B, PIP5K1C, PLCG1, PLXNA2, PNISR, PNRC1, PPARGC1B, PPFIA4, PRKAA1, PRKCE, PRKG1, PROX1, PRP4K, PRR3, PSPC1, PTCH1, PTGS2, PURB, RAB39B, RAB4A, RAB5A, RAC1, RALGPS2,
RANBP1, RANBP6, RASD2, RBBP7, REL, REV3L, RFX3, RHOQ, RHOT1, RIMBP2, RNF38, ROBO2, RORA, RP11-385D13.1, RP11-766F14.2, RXRB, RYR3, SACM1L, SASH1, SCN2A, SH2B3, SHISA6, SIM1, SIX4, SKOR1,
SLA2, SLC12A2, SLC19A2, SLC1A1, SLC39A10, SLC6A11, SLTM, SMAP1, SMARCA1, SMARCD1, SMIM14, SOWAHA, SOX11, SOX9, SPATA2, SPRED1, SRPK2, SSBP2, STAG2, STAMBP, STIM2, STK25, STK38L, STRN3, SURF4,
SYNCRIP, SYT14, TAL1, TAP1, TDG, TEAD3, TERF2, TIAM2, TLK2, TMEM132D, TMEM161B, TMEM178B, TNKS2, TOGARAM1, TRIB1, TRPC4, TSC22D1, TSHZ3, TULP4, UBE2V1, UBR7, UCK2, UHMK1, UNKL, USP38,
USP47, VKORC1L1, XKR6, ZBTB21, ZBTB34, ZBTB41, ZBTB5, ZBTB7C, ZC3H11A, ZCCHC2, ZDHHC20, ZEB1, ZFAND3, ZFHX4, ZFP36L2, ZIC1, ZNF217, ZNF24, ZNF770, ZSWIM6

Score weaker than -0.2, or not scored (565):
ABCA1, ABCC5, ABI2, ACVR1C, ADAM19, ADAMTS5, ADCY5, ADCY6, ADCYAP1, ADGRL2, AFAP1, AFDN, AFF4, AGAP1, AGO3, AGPAT3, AL162407.1, ALDH1A3, AMMECR1, ANGPTL2, ANK3, ANKRD12, ANKRD28, ANKRD52, ANKS1A,
ANKZF1, ANTXR2, APC, APLP2, APPBP2, APPL1, ARFGEF3, ARHGAP1, ARHGAP26, ARHGEF39, ARID1A, ARID2, ARID5B, ARPP21, ARRDC3, ASH1L, ASIC1, ASPNAT, ASXL3, ATAD2B, ATF7IP, ATP1B2, ATP2B2, ATP2C1, ATRX,
AXIN2, BACH2, BAZ2A, BAZ2B, BBC3, BBX, BCL11B, BCL9L, BCLAF3, BICD2, BLOC1S5, BNC2, BRD4, BRPF1, BRSK2, BTAF1, BZW1, C11orf87, C17orf75, C6orf62, C8orf44-SGK3, CADM1, CALML4, CAMK2D, CAMK2G,
CAMSAP2, CAPN7, CASTOR2, CBLB, CCDC170, CCDC85A, CCNG2, CCNT2, CDC42EP3, CDK18, CDS2, CELF2, CEP350, CGGBP1, CHD1, CHD2, CHIC2, CILK1, CLCC1, CMIP, CNOT1, CNTN3, COL12A1, COX7C, CPEB1,
CREB1, CREBRF, CREBZF, CTBP2, CTDSPL2, CUL3, CUL4B, CXXC5, DACT3, DCUN1D3, DDHD1, DENND5B, DGCR2, DHX37, DIP2C, DLC1, DLG5, DMBX1, DMD, DMRTA1, DMXL2, DNAAF9, DNAJC15, DNAJC16, DOCK3,
DPP10, DRP2, DYRK1A, DYRK2, EBF1, ECE1, EFNB2, EIF4G2, ELFN2, EMSY, ENAH, ENY2, EPB41L1, EPHA5, EPN2, ERBB4, ERBIN, ERLIN2, ERP44, ETNK1, ETS1, ETV1, FAM168A, FAM199X, FAM217B,
FAM76B, FAM78A, FAT3, FAT4, FAXC, FBN1, FBN2, FBXL3, FEM1B, FEM1C, FIGN, FILIP1L, FLI1, FMR1, FN1, FNDC3A, FOXF1, FOXP1, FOXP4, FRS2, FRYL, GABBR2, GABRB2, GALNT1, GATA3,
GCC2, GCLM, GDPD5, GET4, GID4, GK5, GLI2, GNAI3, GOLGA4, GRIN2A, GRSF1, GSK3B, GSR, HAPLN1, HAPSTR1, HDAC9, HDGFL3, HELZ, HEY2, HIPK2, HIPK3, HNRNPA0, HNRNPA3, HNRNPAB, HNRNPU,
HOXD4, HSPA13, HYCC2, IDH2, IGF2R, IGFBP5, IPO7, IPO8, IRF2BP2, ITCH, ITGA3, ITGA8, ITGB8, JAKMIP2, JAKMIP3, JAZF1, JPH1, KAT6B, KAT7, KATNIP, KBTBD2, KCMF1, KCND3, KCNK12, KCNN3,
KDM3A, KDM3B, KDM5A, KDM6A, KDM6B, KHDRBS2, KIF5B, KIN, KIT, KITLG, KLF12, KLF3, KLF8, KMT5B, KPNA1, KPNA2, KPNA3, KRT222, L3MBTL3, LANCL3, LARP1, LARP4B, LDLRAD4, LHX1, LIFR,
LMO3, LMTK2, LNPEP, LONRF1, LONRF3, LRATD1, LRP12, LRP2, LRRC1, LSM14B, MAFK, MAGI1, MAGI2, MAGI3, MAP3K4, MAP3K9, MAP7D1, MARCHF3, MARCHF7, MARK1, MBNL2, MBTPS2, MCF2L, MDM4, MECP2,
MED13, MED14, MEF2A, MEGF9, MEPCE, MET, METTL24, METTL8, MEX3B, MGAT4A, MGAT5, MGRN1, MICAL2, MINAR1, MLEC, MMP15, MORC3, MSI1, MSI2, MSX1, MTMR12, MYB, MYO1E, N4BP1, NAA25,
NAA30, NACC1, NANOS1, NAP1L1, NAV3, NCOA2, NCOA6, NDRG4, NEGR1, NETO2, NEXMIF, NHLRC2, NID2, NKRF, NOG, NOL4L, NPTX1, NR1D2, NR2F2, NR5A2, NRK, NSD1, NSD3, NUFIP2, NYAP2,
OGT, ONECUT2, OSBPL1A, OTUD4, PAG1, PAK3, PALM2AKAP2, PALS1, PANK1, PAPPA2, PAX5, PAX8, PBRM1, PCDH10, PCDH18, PCDH7, PCSK5, PDE4A, PDE4D, PDE7A, PDE9A, PDLIM2, PDS5B, PEDS1, PEDS1-UBE2V1,
PELO, PEX7, PGRMC2, PHF3, PHF6, PIK3C2A, PIK3CB, PIKFYVE, PIP4P2, PKNOX1, PLCB1, PLEKHG1, PLPPR5, PMM2, POGZ, POLH, POU2F1, POU3F1, PPP1R16B, PPP2R2A, PPP2R2D, PPP2R5E, PRICKLE1, PRRC2C, PRRX1,
PSD2, PSD3, PTBP3, PTCHD1, PTPN4, PTPN5, PTPN9, PUM2, PURA, PYGO1, QKI, RAB11FIP1, RAB30, RAB3GAP2, RALBP1, RALGPS1, RAP1A, RAP2B, RAP2C, RASA1, RASGRF1, REV1, RGMA, RGS17, RIC1,
RNF111, RNF125, RNF139, RNF44, ROCK1, ROR1, RP11-315D16.2, RREB1, RSPO2, RUNX1, SALL1, SAP30L, SCAMP1, SCN1A, SCN3B, SEC62, SELENOT, SESN3, SESTD1, SETD3, SETD5, SFPQ, SGIP1, SGK3, SGMS2,
SGPL1, SGPP2, SH3PXD2A, SH3RF1, SHANK2, SIK2, SLC20A2, SLC23A2, SLC33A1, SLC35A3, SLC45A3, SLC4A4, SLC5A3, SLCO5A1, SMARCA4, SNN, SNTB2, SOBP, SOCS7, SORCS3, SORL1, SOX1, SOX6, SPOP, SPRY3,
SRGAP1, SRSF10, SSH1, SSX2IP, ST18, STARD8, STAT6, STK4, STOX2, STRN, STX6, STX7, SUMO3, SV2C, SVIP, SWAP70, SYNGAP1, SYT11, SZRD1, TAB2, TANC1, TANC2, TBC1D12, TBC1D14, TBX18,
TCF4, TENM1, TENM3, TES, TET3, TFAP4, TGFBR3, TGIF1, TGIF2, THBS1, THOC2, THRB, TIA1, TIMM8A, TM9SF3, TMCC1, TMEM135, TMEM170B, TMF1, TNIK, TNRC18, TNRC6A, TNRC6B, TOP1, TP53INP1,
TP53INP2, TRAPPC8, TRERF1, TRIM24, TRIM44, TRIM71, TRIO, TRPV3, TSHZ2, TSPAN12, TSPAN3, TSPAN5, TTN, TTYH3, UBE2A, UBE2D2, UBE2Q1, UBE2W, UBN2, UBR3, UGGT1, UNC79, USP46, USP6, USP6NL,
USP9X, VCAN, VEZT, VLDLR, VPS35, VTI1A, WEE1, WNK3, WSB2, XPR1, XRRA1, XYLT1, YAF2, YES1, YLPM1, YWHAG, ZBTB18, ZBTB20, ZBTB7A, ZC2HC1A, ZC3H12A, ZC3H12C, ZC3H6, ZCCHC9, ZDHHC21,
ZEB2, ZFAND4, ZFHX3, ZKSCAN8, ZMYM2, ZNF148, ZNF366, ZNF469, ZNF507, ZNF618, ZNF638, ZNF704, ZNF746, ZNF827, ZNRF2
